# Somatic_embryo

Organism: Homo sapiens
Source: Enrichr library Jensen TISSUES
Set type: genes or proteins expressed in a tissue or cell type
Resource: http://tissues.jensenlab.org/

Genes (24):
ABI3, ADGRL1, ADGRL2, AGPS, ASNS, AZIN2, BRAT1, CLEC1A, CSTL1, DGAT2L6, DNAJC22, ECI2, GOLPH3, GUSB, HMX2, KIN, LLGL1, LRBA, MAP1LC3C, MUC5B, NFYB, NFYC, SPAG11A, SPAG11B
